Set: hippo signaling
Species: Homo sapiens
Database: Harmonizome dataset GO Biological Process Annotations 2023
Description: The series of molecular signals mediated by the serine/threonine kinase Hippo or one of its orthologs. In Drosophila, Hippo in complex with the scaffold protein Salvador (Sav), phosphorylates and activates Warts (Wts), which in turn phosphorylates and inactivates the Yorkie (Yki) transcriptional activator. The core fly components hippo, sav, wts and mats are conserved in mammals as STK4/3 (MST1/2), SAV1/WW45, LATS1/2 and MOB1. (Gene Ontology, GO_0035329)
Link: http://amigo.geneontology.org/amigo/term/GO_0035329
Set type: biological process
Association: gene-biological process associations from curated gene annotations
Measurement: association by literature curation

Genes (18):
AMOT, STK4, TEAD2, MOB1B, DCHS1, AMOTL1, LATS1, WWTR1, LATS2, FAT4, MOB1A, SAV1, STK3, TEAD1, TEAD3, AMOTL2, TEAD4, YAP1
